# GOBP_NEGATIVE_REGULATION_OF_KERATINOCYTE_DIFFERENTIATION

Organism: Mus musculus
Source: MSigDB 2026.2.Mm, GO biological process

negative regulation of keratinocyte differentiation

Members (11):
- Extl3 (exostosin-like glycosyltransferase 3)
- Hoxa7 (homeobox A7)
- Krt15 (keratin 15)
- Msx2 (msh homeobox 2)
- Ovol2 (ovo like zinc finger 2)
- Reg3a (regenerating islet-derived 3 alpha)
- Reg3g (regenerating islet-derived 3 gamma)
- Shoc2 (Shoc2, leucine rich repeat scaffold protein)
- Srsf6 (serine and arginine-rich splicing factor 6)
- Tgfb2 (transforming growth factor, beta 2)
- Trp63 (transformation related protein 63)

Exact source: GO:0045617
